Regulator (lncRNA or gene): RP11-79H23.3 (long independently transcribed non-coding RNA 2605)
Species: Homo sapiens
Database: LncTarD

Positively regulated targets (1):
- PTEN (phosphatase and tensin homolog): Urinary bladder cancer, ceRNA(miR-107), angiogenesis(-);tumorigenesis(-);cell metastasis(-); PMID 30149689
